negative regulation of epithelial cell proliferation
Canis lupus familiaris, Gene Ontology annotations

Any process that stops, prevents or reduces the rate or extent of epithelial cell proliferation.

Identifier: GO:0050680
Synonyms: down regulation of epithelial cell proliferation; down-regulation of epithelial cell proliferation; downregulation of epithelial cell proliferation
Parent terms: is a negative regulation of cell population proliferation; is a regulation of epithelial cell proliferation
Regulates: negatively regulates epithelial cell proliferation
Child terms with annotated genes: negative regulation of endothelial cell proliferation (21); negative regulation of keratinocyte proliferation (5); negative regulation of mammary gland epithelial cell proliferation (1); negative regulation of sebum secreting cell proliferation (1); negative regulation of type B pancreatic cell proliferation (1); negative regulation of epithelial cell proliferation involved in lung morphogenesis (1)
Aspect: biological process
Evidence codes: IEA electronic annotation; ISS sequence or structural similarity

Genes annotated directly (2):
- TGFB1 (transforming growth factor beta 1): involved in, IEA; ISS
- SOX9 (SRY-box transcription factor 9): involved in, ISS

Genes annotated directly: involved in, IEA (14):
AQP11 B2M CDK6 CDKN2B DUSP10 GDF5 IL26 NUPR1 PEX2 SFRP1 SFRP2 TGFB2 TINF2 TMIGD1

Further genes annotated to more specific terms (29):
- MED1 (mediator complex subunit 1)
- PDCD10 (programmed cell death 10)
- VDR (vitamin D receptor)
- ALOX5 (arachidonate 5-lipoxygenase)
- DLL4 (delta like canonical Notch ligand 4)
- NFIB (nuclear factor I B)
- TNMD (tenomodulin)
- SNAI2 (snail family transcriptional repressor 2)
- ATP5IF1 (ATP synthase inhibitory factor subunit 1)
- CASK (calcium/calmodulin dependent serine protein kinase)
- GATA6 (GATA binding protein 6)
- CAV1 (caveolin 1)
- CNMD (chondromodulin)
- KLF9 (KLF transcription factor 9)
- ATOH8 (atonal bHLH transcription factor 8)
- KRIT1 (KRIT1 ankyrin repeat containing)
- NGFR (nerve growth factor receptor)
- CAV2 (caveolin 2)
- THBS1 (thrombospondin 1)
- FLT1 (fms related receptor tyrosine kinase 1)
- GHRL (ghrelin and obestatin prepropeptide)
- TNF (tumor necrosis factor)
- GDF2 (growth differentiation factor 2)
- APOH (apolipoprotein H)
- APOE (apolipoprotein E)
- RGCC (regulator of cell cycle)
- VASH1 (vasohibin 1)
- MMRN2 (multimerin 2)
- GATA3 (GATA binding protein 3)
